# Flupirtine

Organism: Homo sapiens
Source: DSigDB
Evidence: ChEMBL activity

Targets (7):
- CBX1 (chromobox 1): Potency 39810.7 nM
- CYP2D6 (cytochrome P450 family 2 subfamily D member 6 (gene/pseudogene)): AC50 31622.8 nM; Potency 31622.8 nM
- CYP3A4 (cytochrome P450 family 3 subfamily A member 4): Potency 7943.3 nM; AC50 7943.28 nM
- EHMT2 (euchromatic histone lysine methyltransferase 2): Potency 1191.7 nM
- EYA2 (EYA transcriptional coactivator and phosphatase 2): Potency 50118.7 nM
- HIF1A (hypoxia inducible factor 1 subunit alpha): Potency 3981.1 nM
- HSD17B10 (hydroxysteroid 17-beta dehydrogenase 10): Potency 31622.8 nM; Potency 25118.9 nM
